ZNF641 (zinc finger protein 641)
Homo sapiens, ChEA3 tissue library, adipose

Content: genes co-expressed with the factor in samples of this tissue

Co-expressed genes (300):
CABP4, RP11-315D16.2, XK, UBQLNL, RP11-325P15.1, MTATP6P2, PPP1R26P4, AC004158.1, MRPS21P1, VSIG2, THAP12P2, DCDC2, SLC67A1-AS, TMEM213, GDPD1, ZSCAN2, RP11-424C20.2, TUBD1, AC006116.27, NRF1, LNX2, RP5-877J2.1, HPSE, CH17-64J14.4, CTD-2265D6.2,
LA16C-431H6.6, ZSCAN29, FSD1, OAZ3, FAM86C2P, PARD6G, SLC24A1, STAG3L2, PIGM, STUM, ZNF510, LYSMD3, UBIAD1, DELEC1, NAA80, XKR8, PLEKHG1, SLC38A6, SNAI3, RCHY1, PCDHGB2, MTERF4, SRBD1, HRK, GOLGA2P5,
NOM1, ABCA13, PATZ1, CRPPA, ARHGAP10, METTL6, CTC-281F24.3, FOXF2, DHODH, RP11-488C13.1, TSTD2, CTD-3088G3.8, RBM33, WDR76, ZNF43, DNAL4, PIGA, DUSP11, FAUP1, ATF1, PDGFC, NCF1, BACH2, TIGD2, FBXW11,
MRPL48, CCDC127, CSTF1, TSHZ1, RP11-705C15.2, ZNF528, GPBAR1, NFE2L3, COG2, INAFM1, STOX2, H2BC26, MRE11, HEXIM1, GTF2IRD2, PLPPR2, AKAP19, ZCCHC2, B3GNT2, TBC1D22A, MIDEAS, CEP85L, TNNT1, REC8, DOK5,
SETP5, ZFP91-CNTF, RP11-449H3.3, KDM4A, HDAC4, ACADL, ZKSCAN1, NPTXR, ADHFE1, POGLUT1, WDR48, DOP1A, TJAP1, CARD19, LAGE3, VENTX, C2CD5, TMEM154, CEP104, PARP12, PPIP5K1, ABHD5, PEX13, WDR33, MMRN1,
RAB11A, CUL9, MAF, C1QTNF7, SIRT1, BIN2, HIPK1, CH17-385C13.2, COQ4, IPO8, STRN, DHX33, CD302, METTL8, KIF2A, SIK3, ZNF778, RCCD1, GALNS, NOP10, NPHP3, EXOC1, ITGA8, NKAP, SLC8B1,
Z97634.3, ARFIP1, IQGAP2, H2BC6, NECAB1, ACOT11, ETV6, THAP3, H3C15, H3C14, NOL9, RB1, FAM177A1, SLC12A6, SLC11A1, ERBIN, SCAF8, SPTLC3, NXPE3, XPO6, GDF7, SCLY, FCGR2B, FLCN, GBA2,
FGFR1OP2, SNCA, SLC43A2, MXI1, UBXN11, RPRD2, ATP6V1B2, GTF2IP1, DENND4B, GTF3C2, TPSAB1, FCGR3B, PJA2, MARK3, ZFYVE16, SEMA3F, BTD, CASK, UPF2, SLC24A3, ZNF428, BRD3, NYNRIN, ASAP2, RNF6,
WDR18, CMTM6, IL10RA, RHOG, ARID2, NFAT5, BCKDHA, DAPK2, MFN1, GGH, NSMAF, METTL17, AIG1, RNF123, DNAH1, TPRG1, ACHE, DIP2C, RNF149, ARHGEF6, SYT17, NLRC5, SLC35E1, SCYL2, LDB1,
TRIM13, SNX29, RUFY3, TBX15, CAPRIN2, CNOT1, PREX1, NCBP1, XAB2, ZNF75A, UBE4B, ADAP2, PXK, ZC3HAV1, RAB29, USP24, DNAJC15, WASHC5, ADAMTS5, AMFR, MCMBP, ZNF322, ALDH7A1, STMP1, KMT2B,
STK4, UBE2K, GPD2, TMED4, DIPK2B, DDX39B, HIVEP2, SCARA5, ZC3H12A, MON2, LMOD3, SNX2, EGFLAM, AKAP11, ZNF277, RIMKLB, STAMBPL1, UBXN7, SLC25A36, NSD2, CBLB, APC, ZFHX3, COQ10B, DNASE1,
LTA4H, PTPN23, VGLL4, HERC2P9, SOX18, ANKHD1, ADCY9, PARP4, DDX42, LLPH, TENT5C, ANKRD40, ARHGEF15, KDSR, RAB21, HEBP1, AFF1, MAX, FOXO1, SGSM2, SIN3B, MS4A6A, SUOX, SWAP70, GNPTAB
